Organism: Homo sapiens
Source: Enrichr library Orphanet Augmented 2021
Set type: genes associated with a disease
Resource: http://www.orphadata.org/

Genes (103):
- ADAMTS1 (ADAM metallopeptidase with thrombospondin type 1 motif 1)
- ADAMTS12 (ADAM metallopeptidase with thrombospondin type 1 motif 12)
- ADAMTS3 (ADAM metallopeptidase with thrombospondin type 1 motif 3)
- ADAMTSL1 (ADAMTS like 1)
- ADGRL2 (adhesion G protein-coupled receptor L2)
- AKAP12 (A-kinase anchoring protein 12)
- AMOTL1 (angiomotin like 1)
- ANTXR1 (ANTXR cell adhesion molecule 1)
- ARHGEF10 (Rho guanine nucleotide exchange factor 10)
- AXL (AXL receptor tyrosine kinase)
- BICC1 (BicC family RNA binding protein 1)
- BMPER (BMP binding endothelial regulator)
- CACNA2D1 (calcium voltage-gated channel auxiliary subunit alpha2delta 1)
- CALD1 (caldesmon 1)
- CCBE1 (collagen and calcium binding EGF domains 1)
- CCDC80 (coiled-coil domain containing 80)
- CCN1 (cellular communication network factor 1)
- CCN2 (cellular communication network factor 2)
- CDH11 (cadherin 11)
- CDH2 (cadherin 2)
- CHST3 (carbohydrate sulfotransferase 3)
- CHSY3 (chondroitin sulfate synthase 3)
- CLMP (CXADR like cell adhesion molecule)
- COL12A1 (collagen type XII alpha 1 chain)
- COL4A1 (collagen type IV alpha 1 chain)
- COL4A2 (collagen type IV alpha 2 chain)
- COL5A2 (collagen type V alpha 2 chain)
- DCBLD2 (discoidin, CUB and LCCL domain containing 2)
- DDR2 (discoidin domain receptor tyrosine kinase 2)
- DKK3 (dickkopf Wnt signaling pathway inhibitor 3)
- DLC1 (DLC1 Rho GTPase activating protein)
- DSEL (dermatan sulfate epimerase like)
- DZIP1 (DAZ interacting zinc finger protein 1)
- EDIL3 (EGF like and discoidin domains 3)
- EDNRA (endothelin receptor type A)
- EFEMP1 (EGF-like fibulin extracellular matrix protein 1)
- EML1 (EMAP like 1)
- ENAH (ENAH actin regulator)
- FAT4 (FAT atypical cadherin 4)
- FBN1 (fibrillin 1)
- FBXL7 (F-box and leucine rich repeat protein 7)
- FERMT2 (FERM domain containing kindlin 2)
- FGF2 (fibroblast growth factor 2)
- FIGN (fidgetin, microtubule severing factor)
- FLNC (filamin C)
- FN1 (fibronectin 1)
- FRMD6 (FERM domain containing 6)
- FSTL1 (follistatin like 1)
- GJA1 (gap junction protein alpha 1)
- GLI2 (GLI family zinc finger 2)
- GLI3 (GLI family zinc finger 3)
- GLRB (glycine receptor beta)
- GPC6 (glypican 6)
- GPR161 (G protein-coupled receptor 161)
- GPR176 (G protein-coupled receptor 176)
- GPX8 (glutathione peroxidase 8 (putative))
- ITSN1 (intersectin 1)
- KCNT2 (potassium sodium-activated channel subfamily T member 2)
- KIRREL1 (kirre like nephrin family adhesion molecule 1)
- LAMB1 (laminin subunit beta 1)
- LARP6 (La ribonucleoprotein 6, translational regulator)
- LHFPL6 (LHFPL tetraspan subfamily member 6)
- LIFR (LIF receptor subunit alpha)
- LOX (lysyl oxidase)
- LRCH2 (leucine rich repeats and calponin homology domain containing 2)
- MAP1B (microtubule associated protein 1B)
- MMP16 (matrix metallopeptidase 16)
- MPDZ (multiple PDZ domain crumbs cell polarity complex component)
- NAV1 (neuron navigator 1)
- NCKAP1 (NCK associated protein 1)
- NLGN1 (neuroligin 1)
- PAPPA (pappalysin 1)
- PARD3B (par-3 family cell polarity regulator beta)
- PARVA (parvin alpha)
- PCDH18 (protocadherin 18)
- PHLDB1 (pleckstrin homology like domain family B member 1)
- PLOD2 (procollagen-lysine,2-oxoglutarate 5-dioxygenase 2)
- PRKD1 (protein kinase D1)
- PRKG1 (protein kinase cGMP-dependent 1)
- PTPN14 (protein tyrosine phosphatase non-receptor type 14)
- PTPN21 (protein tyrosine phosphatase non-receptor type 21)
- PTPRG (protein tyrosine phosphatase receptor type G)
- PXDN (peroxidasin)
- PYGO1 (pygopus family PHD finger 1)
- RAI14 (retinoic acid induced 14)
- RASSF8 (Ras association domain family member 8)
- RBFOX2 (RNA binding fox-1 homolog 2)
- RBMS3 (RNA binding motif single stranded interacting protein 3)
- SFRP1 (secreted frizzled related protein 1)
- SLC16A2 (solute carrier family 16 member 2)
- SLIT2 (slit guidance ligand 2)
- SMARCA1 (SNF2 related chromatin remodeling ATPase 1)
- SNAI2 (snail family transcriptional repressor 2)
- SRPX (sushi repeat containing protein X-linked)
- SYDE1 (synapse defective Rho GTPase activating protein 1)
- TEAD1 (TEA domain transcription factor 1)
- TENM3 (teneurin transmembrane protein 3)
- TMEM47 (transmembrane protein 47)
- TPM1 (tropomyosin 1)
- TRPC4 (transient receptor potential cation channel subfamily C member 4)
- TUSC3 (tumor suppressor candidate 3)
- VEGFC (vascular endothelial growth factor C)
- ZFHX4 (zinc finger homeobox 4)

Gene set: Hennekam syndrome ORPHA:2136
